MAP3K5 (mitogen-activated protein kinase kinase kinase 5)
Homo sapiens, KEA3, STRING library

Content: functional partners from STRING

Associated proteins (1123):
A1BG-AS1, AASDH, ABCA12, ABHD14B, ABL1, ABL2, ACADS, ACADSB, ACO2, ACTB, ACVR1, ACVR1B, ACVR1C, ACVR2A, ACVR2B, ACVRL1, ADAMTS14, ADCY1, ADGB, ADGRA1, ADGRG4, ADGRG6, ADIPOQ, ADRA1D, ADRB2,
AFG3L2, AGK, AGT, AGTR1, AHNAK2, AIFM1, AIFM2, AIFM3, AKR1B1, AKT1, AKT1S1, AKT2, AKT3, ALB, ALK, ALOX12B, ALS2, AMHR2, ANKK1, ANXA5, AP5B1, APAF1, APEX1, APOB, APOBEC3G,
APOE, APP, APPL1, AR, ARAF, ARF1, ARF3, ARF6, ARHGAP24, ARHGAP25, ARR3, ARRB1, ARRB2, ARRDC1, ARRDC2, ARRDC3, ARRDC4, ARSF, ATAD3A, ATCAY, ATF2, ATF3, ATF4, ATF6, ATF6B,
ATF7, ATG12, ATG13, ATG14, ATG16L1, ATG5, ATG7, ATM, ATP2A2, ATP5F1A, ATXN2, ATXN3, AURKA, AXL, BAD, BAG1, BAG4, BAK1, BAX, BBC3, BBOX1, BBS9, BCAP31, BCAS2, BCL10,
BCL2, BCL2A1, BCL2L1, BCL2L11, BCL2L2, BCL6, BCLAF1, BCS1L, BDNF, BECN1, BID, BIRC2, BIRC3, BLK, BMAL1, BMF, BMP2, BMP4, BMPR1A, BMPR1B, BMPR2, BMX, BNIP3, BRAF, BTK,
C14orf180, C3AR1, C5AR1, C6orf58, C9orf72, CALM1, CALR, CAMK2B, CANX, CAPN1, CAPN10, CAPN11, CAPN12, CAPN13, CAPN14, CAPN15, CAPN2, CAPN3, CAPN5, CAPN6, CAPN7, CAPN8, CAPN9, CASP1, CASP10,
CASP2, CASP3, CASP4, CASP6, CASP7, CASP8, CASP9, CAT, CAV1, CBY1, CCL2, CCN2, CCNA2, CCNB1, CCND1, CCND2, CCS, CCSER1, CD177, CD34, CD40, CD40LG, CD44, CD80, CD86,
CDC25A, CDC25B, CDC25C, CDC42, CDC42BPA, CDC42BPB, CDC42BPG, CDH1, CDK4, CDK5R2, CDK6, CDKN1A, CDKN1B, CDKN2A, CDKN3, CEBPA, CEBPB, CEMIP2, CERK, CERKL, CERT1, CETN3, CFL1, CFLAR, CFTR,
CHAT, CHD4, CHEK2, CHI3L1, CHI3L2, CHRNA3, CHRNA4, CHRNB1, CHRNB4, CHUK, CIB1, CISH, CIT, CLDN6, CNBP, CNTF, CNTNAP2, COL4A6, COX4I1, CRADD, CREB1, CREB3, CREB3L1, CREB3L2, CREB3L3,
CREBBP, CRTC1, CRYAB, CRYZ, CSF1, CSF1R, CSF2, CSK, CTF1, CTNNB1, CTTNBP2NL, CUL3, CXCL1, CXCL12, CXCL8, CXCR2, CXCR4, CYBA, CYBB, CYCS, CYFIP2, CYLD, CYP2E1, DAB2, DAB2IP,
DAD1, DAP, DAXX, DCTN1, DCTN2, DDIT3, DECR1, DERL1, DERL2, DERL3, DFFA, DFFB, DIABLO, DKK3, DMAP1, DMD, DMPK, DNAJB1, DNAJB11, DNAJB2, DNAJB9, DNAJC3, DNM1L, DNMT1, DNTT,
DOCK2, DOCK3, DRAM1, DSCAM, DSCAML1, DSCR8, DSTYK, DUOX1, DUOX2, DUSP1, DUSP10, DUSP12, DUSP13B, DUSP16, DUSP19, DUSP2, DUSP22, DUSP4, DUSP5, DUSP6, DUSP7, DUSP8, DUSP9, DVL1, DVL2,
DYRK1A, DYRK1B, DYRK2, E2F1, EDA, EDA2R, EDAR, EDEM1, EDN1, EFCAB6, EGF, EGFR, EGR1, EIF2AK2, EIF2AK3, EIF2S1, EIF4A1, EIF4E, EIF4EBP1, EIF4EBP2, EIF4G1, EIF4G3, ELANE, ELAVL1, ELOB,
ELP3, ENDOG, EP300, EPHA1, EPHA10, EPHA2, EPHA3, EPHA4, EPHA5, EPHA6, EPHA7, EPHA8, EPHB1, EPHB2, EPHB3, EPHB4, EPHB6, EPO, EPOR, EPRS1, ERN1, ERN2, ERO1A, ESR1, ETS2,
EVA1B, EVX1, EXOC5, EZH2, FADD, FAM215A, FANCC, FAS, FASLG, FBXO21, FBXO42, FBXO7, FER, FES, FGF13, FGF2, FGFR4, FGGY, FGR, FIG4, FKBP5, FN1, FOS, FOSB, FOSL1,
FOSL2, FOXM1, FOXO1, FOXO3, FOXO4, FRK, FRMD7, FUS, FYN, FZD4, FZR1, GABARAPL2, GABRR3, GADD45A, GADD45B, GAPDH, GCLC, GDNF, GEMIN5, GFAP, GINS3, GLIS2, GLRX, GLRX2, GNA12,
GNA13, GNAO1, GNAQ, GNAS, GNG7, GPR37, GPT, GPX1, GPX2, GPX3, GPX4, GPX7, GPX8, GRB2, GRIA1, GRIA2, GRIN2A, GRIN2B, GRM3, GSK3A, GSK3B, GSPT1, GSR, GSS, GSTA1,
GSTA4, GSTM1, GSTM2, GSTM3, GSTM4, GSTO1, GSTP1, GZMB, H2AX, H3-7, HBS1L, HCK, HDAC1, HDAC4, HDAC6, HECW1, HGF, HIF1A, HIPK1, HIPK2, HIPK3, HMGB1, HMOX1, HMOX2, HOMER1,
HOXC10, HPGDS, HRAS, HSF1, HSP90AA1, HSP90AB1, HSP90B1, HSPA1A, HSPA4, HSPA5, HSPA8, HSPA9, HSPB1, HSPB2, HSPB3, HTRA2, HTT, HYOU1, ICAM1, IFNA17, IFNA2, IFNA21, IFNB1, IFNG, IGBP1,
IGF1, IGF1R, IKBKB, IKBKE, IKBKG, IL10, IL10RA, IL10RB, IL15, IL17A, IL18, IL1B, IL1R1, IL1RAPL1, IL1RAPL2, IL2, IL2RB, IL4, IL4I1, IL6, INS, INSR, INSRR, IP6K1, IP6K2,
IP6K3, IPMK, IRAK1, IRAK2, IRAK3, IRAK4, IRF3, IRS1, IRS2, ITCH, ITK, ITPKB, ITPKC, ITPR1, ITPR3, JADE1, JADE2, JADE3, JAK1, JAK2, JAK3, JKAMP, JUN, JUND, JUP,
KBTBD2, KCNIP4, KEAP1, KIF3A, KIF3B, KIFAP3, KL, KLF2, KLHDC1, KLHDC10, KLHDC2, KLHDC3, KLHDC9, KLHL2, KMT2A, KRAS, KSR1, KSR2, LAMP5, LAS1L, LCK, LDB3, LEO1, LEP, LGALS4,
LHX2, LHX9, LIMK1, LIMK2, LPIN1, LPIN2, LPIN3, LRRK1, LRRK2, LSP1, LTBR, LTK, LYN, MAF, MALRD1, MALT1, MAMDC4, MAOB, MAP1LC3B, MAP2K1, MAP2K2, MAP2K3, MAP2K4, MAP2K5, MAP2K6,
MAP2K7, MAP3K1, MAP3K10, MAP3K11, MAP3K12, MAP3K13, MAP3K14, MAP3K2, MAP3K20, MAP3K21, MAP3K3, MAP3K4, MAP3K6, MAP3K7, MAP3K8, MAP3K9, MAP4K1, MAP4K2, MAP4K4, MAP4K5, MAP7, MAPK1, MAPK10, MAPK11, MAPK12,
MAPK13, MAPK14, MAPK3, MAPK4, MAPK7, MAPK8, MAPK8IP1, MAPK8IP2, MAPK8IP3, MAPK9, MAPKAPK2, MAPRE1, MAPT, MATK, MAVS, MAX, MBP, MBTPS1, MBTPS2, MCL1, MCRS1, MDM2, MED13L, MEF2C, MELK,
MERTK, MET, MFN2, MGAM, MINK1, MIS12, MITF, MKKS, MLKL, MLXIP, MLXIPL, MMP2, MMP9, MMRN2, MOS, MOSPD1, MOSPD2, MOSPD3, MPO, MRAS, MSANTD1, MSRA, MST1R, MTHFR, MTOR,
MUSK, MYC, MYD88, MYT1, NACC1, NAIP, NCF1, NCF2, NCF4, NEFH, NEFL, NEFM, NF1, NF2, NFATC1, NFATC2, NFE2, NFE2L1, NFE2L2, NFKB1, NFKB2, NFKBIA, NGF, NGFR, NHLRC1,
NHSL1, NIPBL, NKAIN2, NKRF, NLRP3, NMRK1, NMRK2, NONO, NOS1, NOS2, NOS3, NOTCH1, NOX1, NOX3, NOX4, NOX5, NPC1, NPC1L1, NPLOC4, NQO1, NR1H4, NR2C1, NR2C2, NR3C1, NR4A1,
NR4A2, NRAS, NTNG1, NTRK1, NTRK2, NTRK3, NUDT9, NXN, NYX, OPN4, OPRM1, OPTN, OR10A4, OR2D3, OSBPL10, OSBPL11, OSBPL5, OSBPL8, OSBPL9, OTUD7B, P4HB, PACS1, PACS2, PAPSS2, PARK7,
PARP1, PASK, PBK, PCSK1, PCSK2, PDCD6, PDE7B, PDIA3, PEBP1, PEX7, PGAM5, PI3, PI4K2A, PIAS2, PIGN, PIK3C3, PIK3R1, PIK3R4, PIK3R5, PIK3R6, PIM1, PINK1, PITPNA, PITPNB, PITPNC1,
PITPNM1, PITPNM2, PITPNM3, PKDCC, PLA2G4A, PLEK, PLSCR3, PMAIP1, PML, PNOC, PON1, PPARG, PPARGC1A, PPDPF, PPEF1, PPEF2, PPIF, PPM1A, PPM1D, PPM1L, PPP1R15A, PPP1R15B, PPP2CA, PPP2R3A, PPP2R3B,
PPP3CA, PPP3CB, PPP3CC, PPP3R1, PPP5C, PPP5D1P, PPP6C, PRDM10, PRDX1, PRDX2, PRDX3, PRDX4, PRDX6, PREX2, PRF1, PRKAA2, PRKAB2, PRKACA, PRKACB, PRKACG, PRKCI, PRKCZ, PRKD1, PRKDC, PRKN,
PRMT1, PRMT5, PRTN3, PSEN1, PSMA1, PSMA8, PSMC1, PSMC2, PSMC3, PSMC4, PSMC5, PTEN, PTGER1, PTGS2, PTK2B, PTK6, PTK7, PTPA, PTPN1, PTPN11, PTPN13, PTS, PYROXD1, RABEPK, RABGAP1,
RABGAP1L, RAC1, RAC2, RACK1, RAF1, RANGAP1, RAPGEF2, RASA1, RASA3, RASAL2, RASAL3, RASGRP1, RASGRP4, RB1CC1, RBFOX3, RBMS1, RBMS2, RBMS3, RC3H1, RC3H2, REL, RELA, RELB, REM1, REN,
RHEB, RHO, RHOA, RICTOR, RIPK1, RIPK2, RIPK3, RIPK4, RNASEL, RNF19A, RNF5, ROCK1, ROCK2, ROMO1, ROR1, ROR2, ROS1, RPS6KA1, RPTOR, RTL10, RTN4, RYR2, S100B, SAG, SARM1,
SCGN, SCX, SELE, SERPINE1, SETX, SFN, SFPQ, SH3BP5, SH3KBP1, SHC1, SHH, SHISA5, SIAH1, SIAH2, SIRT1, SIRT2, SIRT3, SIRT4, SIRT5, SIRT6, SIRT7, SKP1, SLC1A1, SLC1A2, SLC24A5,
SLC25A14, SLC25A27, SLC25A43, SLC2A1, SLC2A4, SLC45A2, SLC48A1, SLC5A3, SLK, SMAD2, SMAD3, SMAD4, SMAD7, SMC1A, SMC1B, SMN1, SMN2, SMPD1, SMPD2, SNCA, SOCS1, SOCS3, SOD1, SOD2, SOD3,
SOS1, SP1, SPAG9, SPG7, SPHK1, SPHK2, SPI1, SPRED1, SQOR, SQSTM1, SRC, SRGAP2, SRGAP3, SRMS, SRPK1, SRPK2, SRPK3, SRRM1, SRXN1, SSR4, STAB1, STAB2, STAT1, STAT3, STAT5A,
STAT5B, STK11, STMN1, STRAP, STUB1, STYXL1, SUCLG1, SULT2B1, SUMO1, SUZ12, SYK, SYNGAP1, SYTL5, TAAR2, TAAR5, TAB1, TAB2, TAB3, TAF2, TANK, TAOK1, TAOK2, TARDBP, TBC1D26, TBC1D28,
TBC1D29P, TBC1D3, TBC1D3B, TBC1D3D, TBC1D3F, TBC1D3G, TBC1D3H, TBC1D3K, TBC1D3L, TBK1, TBP, TBPL2, TCERG1, TEAD2, TEC, TERT, TESK1, TESK2, TFAM, TGFB1, TGFB2, TGFBR1, TGFBR2, TGFBR3, TGM6,
TH, TIMM50, TIRAP, TLR1, TLR10, TLR2, TLR3, TLR4, TLR5, TLR6, TLR7, TLR8, TLR9, TMBIM6, TMEM106B, TMEM237, TNF, TNFAIP3, TNFRSF10A, TNFRSF10B, TNFRSF19, TNFRSF1A, TNFRSF1B, TNFRSF9, TNFSF10,
TNFSF13B, TNFSF9, TNIK, TNNI3K, TNNT2, TNS1, TP53, TP53INP1, TP63, TPD52L1, TPD52L2, TRADD, TRAF1, TRAF2, TRAF3, TRAF4, TRAF5, TRAF6, TRAF7, TRAP1, TRH, TRIM27, TRIP10, TRRAP, TSC2,
TTR, TXK, TXN, TXN2, TXNDC2, TXNDC9, TXNIP, TXNL1, TXNRD1, TXNRD2, TYK2, TYRO3, UBB, UBE2J1, UBE2K, UBE2N, UBE2S, UBE2V1, UBTF, UCHL1, UCK1, UCK2, UCKL1, UCP2, UEVLD,
UFD1, UNC13A, USF1, USH2A, USP6, USP6NL, USP9X, UTF1, UTS2R, VAPA, VAPB, VAV1, VCAM1, VCP, VDAC1, VEGFA, VHL, VPS26A, VPS26C, VSIG4, WARS2, WDTC1, WNT1, WNT5A, XBP1,
XDH, XIAP, XPO1, YAP1, YES1, YME1L1, YWHAB, YWHAE, YWHAG, YWHAH, YWHAQ, YWHAZ, ZAP70, ZBTB16, ZNF410, ZNF418, ZNF45, ZNF608, ZNF622, ZNF711, ZNF75A, ZYX, ZZEF1
